Transcription factor: ATF7 (activating transcription factor 7) (part 1 of 4)
Species: Homo sapiens
Database: UniBind robust binding sites
Method: ChIP-seq peaks with a well-placed motif match, within 1000 bases of a transcription start site; from most of the collection's experiments

Genes with a site, most supported first (8775):
LINC01409, ENSG00000291215, ISG15, HES4, GNB1, TNFRSF9, LINC02606, BX284668.6, ENSG00000290122, UBR4, EMC1-AS1, USP48, CDC42, ENSG00000285752, LUZP1, ENSG00000289014, ZNF593, C1orf232, SLC9A1, GPR3, STX12, AL020997.2, EPB41, LINC01778, RN7SL371P,
SNRNP40, ZCCHC17, PEF1, ENSG00000235790, AC114488.3, BSDC1, MRPS15, AKIRIN1, LINC02811, NFYC, ENSG00000281825, MAST2, NSUN4, EFCAB14, JUN, ENSG00000290013, ENSG00000240520, DNAI3, BTBD8, STXBP3, AHCYL1, CYMP-AS1, LRIF1, AL360270.3, WARS2,
WARS2-AS1, RNVU1-2, MIR6077, ENSA, LOC112268239, ZNF687, ZNF687-AS1, CHTOP, ENSG00000271853, AL162258.2, SLC39A1, AL358472.4, KCNN3, RAB25, MIR9-1HG, IQGAP3, IFI16, ATF6, ATF6-DT, AL590408.1, ENSG00000234142, TIPRL, SCYL3, ENSG00000235303, ZBTB37,
GAS5, IER5, ENSG00000289589, AL358393.1, LINC03121, TMEM9, KLHL12, C1orf74, AC092803.1, AC092803.4, ATF3, ENSG00000231529, DUSP10, ENSG00000227925, SEPTIN7P13, ENSG00000291068, MRPL55, GUK1, IBA57, NUP133, ENSG00000223635, LINC01132, ZBTB18, ENSG00000289055, ZNF669,
ENSG00000286747, KLF6, ENSG00000288755, ENSG00000240180, MCM10, FAM107B, ENSG00000228667, MASTL, YME1L1, ZNF438, CREM, PRKG1-AS1, NRBF2, DDX21, PPA1, ASCC1, ANAPC16, USP54, ADK, GHITM, GLUD1, CFL1P1, FAS, FRAT1, ZFYVE27,
GOT1, GOT1-DT, NOLC1, ITPRIP, MAPKAPK5P1, TRUB1, AL356419.1, INPP5F, AL731577.2, ENSG00000289280, INSYN2A, PPP2R2D, INPP5A, RPLP2, DUSP8, KRTAP5-AS1, ZNF195, NUP98, PGAP2, TAF10, ZNF143, ZNF143-AS1, TEAD1, HPS5, GTF2H1,
KIF18A, METTL15, CSTF3, CSTF3-DT, NAT10, CTNND1, OR5A2, CCDC86, AP000777.2, BEST1, B3GAT3, SLC3A2, SNHG1, SNORD25, SNORD26, AP003774.1, SF1, ENSG00000269038, PPP2R5B, CDCA5, ZFPL1, ZNHIT2, AP003068.3, ENSG00000278952, NEAT1,
ENSG00000279243, AP000769.6, MALAT1, CLPB, FAM168A, RAB6A, AP002770.1, AP003680.1, PAK1, NARS2, RAB30, RAB30-DT, CREBZF, EED, ENSG00000288809, FAM76B, CEP57, BIRC2, ENSG00000288833, DCUN1D5, ASS1P13, C11orf65, DDX10, BUD13, MPZL3,
UBE4A, CRTAM, SRPRA, LINC02730, ITFG2, ITFG2-AS1, ENSG00000258325, ING4, AC125494.1, MLF2, LRRC23, CLSTN3, AC018653.3, MAGOHB, LINC02366, AC087239.1, ENSG00000289928, STK38L, AMN1, AMN1-AS1, TNS2-AS1, PCBP2, ORMDL2, SARNP, ESYT1,
AC034102.6, MYL6, MYL6B-AS1, DCTN2, TSPAN31, METTL1, EEF1AKMT3, ENSG00000257921, KICS2, ENSG00000243024, ENSG00000256083, ENSG00000258168, ENSG00000258048, NTS, BTG1, ENSG00000245904, SCYL2, DEPDC4, IGF1, MVK, MMAB, MAPKAPK5, MAPKAPK5-AS1, ENSG00000292259, ENSG00000290033,
RNU4-2, POP5, C12orf43, VPS37B, NOC4L, DDX51, ZNF268, HSPH1, RFC3, CCDC169, CCDC169-SOHLH2, ENSG00000251106, LPAR6, CDADC1, ENSG00000288743, DIAPH3, CLDN10, UGGT2, GGACT, CCNB1IP1, PARP2, AL355075.4, RPPH1, AL355075.1, TRAV2,
TRAV8-2, TRAV8-4, ENSG00000259003, ENSG00000259054, AJUBA, NUBPL, ENSG00000257155, ENSG00000151327, MBIP, AL132857.1, GEMIN2, RPS29, RN7SL1, RN7SL2, AL627171.1, ENSG00000282885, FBXO34, FBXO34-AS1, DAAM1, PPM1A, TRMT5, SLC38A6, ENSG00000288802, ARG2, ZFP36L1,
EXD2, SIPA1L1, ZNF410, IRF2BPL, AC007686.3, LINC02321, CPSF2, NDUFB1, BDKRB2, ENSG00000258691, RNU1-47P, ZNF839, CKB, KLC1, IGHV3-73, OTUD7A, SCG5-AS1, LOC105370777, KNL1, RNU6-188P, HAUS2, LRRC57, ENSG00000285942, SLC12A1, MYEF2,
CTXN2, ARIH1, ENSG00000261423, ADPGK-AS1, ISL2, ZFAND6, ENSG00000286505, PRC1, E4F1, RNPS1, ENSG00000260778, ABCA17P, CDIP1, UBN1, GLYR1, COQ7, COQ7-DT, KATNIP, GTF3C1, CD2BP2, ENSG00000260219, ENSG00000290413, SIAH1, N4BP1, ENSG00000289119,
ENSG00000288753, DUS2, DDX28, DDX19A, DDX19A-DT, ENSG00000261227, COTL1, ZDHHC7, COX4I1, EMC8, MTHFSD, FLJ30679, ENSG00000260498, CDK10, ZZEF1, CYB5D2, C17orf107, ELP5, CTDNEP1, AC113189.1, ENSG00000288748, ENSG00000288929, CNTROB, TRAPPC1, SREBF1,
ENSG00000154874, ENSG00000291090, TNFAIP1, IFT20, NF1, MIR4733HG, MIR4733, RFFL, AP2B1, CCL4, AC243829.2, CCL4L2, FBXL20, AC005288.1, PSMD3, NR1D1, EIF1, PLEKHH3, RND2, BRCA1, NBR2, DUSP3, RUNDC3A, PLCD3, ACBD4,
ATP5MC1, NME1-NME2, NME1, RNF43, DDX5, CEP95, AC037487.2, MAP2K6, ENSG00000267653, KCNJ16, PRCD, LINC00868, CYTH1, USP36, CBX4, AC116025.2, P4HB, FN3KRP, ENSG00000263063, NDC80, METTL4, ENSG00000177337, CHMP1B, LDLRAD4-AS3, Y_RNA,
DTNA, RPRD1A, TXNL1, VPS4B, ENSG00000264845, CNDP2, ATP9B, ADNP2, PALM, TMEM259, RNU6-2, ZNF555, DUS3L, ENSG00000269761, RAB11B, MIR4999, RAB11B-AS1, ZNF317, ZNF266, ENSG00000287275, ZNF121, ZNF561, ZNF561-AS1, ZNF562, MRPL4,
CDC37, MIR1181, PDE4A, RAD23A, AC011446.3, RFX1, AC022098.4, OR10H3, TPM4, COLGALT1, CCDC124, JUND, MIR3188, GATAD2A, AC092329.4, POP4, HAUS5, HAUS5-DT, RBM42, U2AF1L4, ENSG00000188223, PSENEN, ENSG00000267120, ENSG00000267786, ZNF383,
PAF1, MED29, MIR4530, PLD3, C19orf47, CIC, ENSG00000213904, ZNF576, IRGQ, SRRM5, FOSB, VASP, OPA3, CCDC61, ZC3H4, BBC3, SULT2B1, PPP1R15A, ENSG00000267335, CGB1, KCNC3, NR1H2, GARIN5A, EMC10, JOSD2,
ENSG00000270248, ZNF610, AC010320.4, ZNF808, ENSG00000267265, RDH13, AC020922.4, ZSCAN5A, ZSCAN5A-AS1, ZNF460, ZNF460-AS1, ZNF543, ZNF547, TRAPPC2B, ENSG00000268133, ZNF548, ENSG00000269533, TRIM28, RN7SL525P, AC092159.3, KLF11, LINC01376, MIR4757, LDAH, DNAJC27,
DNAJC27-AS1, BABAM2, RBKS, ENSG00000227938, ENSG00000271443, THADA, CALM2, ENSG00000273269, RAB1A, AC118345.1, ENSG00000230525, APLF, FBXO48, MXD1, PCBP1, PCBP1-AS1, LOXL3, DOK1, CHMP3, ENSG00000291176, ACTR1B, LOC124900516, MGAT4A, AC108868.1, RNU6-259P,
AMMECR1L, LINC02631, AC092620.2, AC104777.2, BAZ2B-AS1, TANK, AC074286.1, OSGEPL1, OSGEPL1-AS1, AC005540.1, ALS2, CHPF, TMEM198, SCG2, SDCBP2, SDCBP2-AS1, LZTS3, ENSG00000289183, FLRT3, SNX5, MGME1, XRN2, AL117332.1, GZF1, VN1R108P,
ID1, ENSG00000289875, TM9SF4, CBFA2T2, PHF20, RAB5IF, STK4, ZNF335, LOC105372725, BTG3-AS1, RNU2-55P, LTN1, RCAN1, CBR3, CBR3-AS1, SH3BGR, ENSG00000227702, ABCG1, ENSG00000236325, ESS2, BCRP2, PPIL2, XBP1, YWHAH, YWHAH-AS1,
AL008719.1, ENSG00000230866, MAFF, JOSD1, MRTFA, ST13, XPNPEP3, SREBF2, NCAPH2, LMF2, TRNT1, RAD18, CRELD1, DPH3, OXNAD1, RNU6-788P, RARB, CLASP2, OXSR1, ENSG00000223797, ENSG00000228638, SHISA5, ENSG00000228350, RASSF1, RASSF1-AS1,
WDR82, GLYCTK, RPP14, HTD2, TMF1, AC017015.2, AC129807.1, RNU6-1129P, AC109129.1, ENSG00000184220, PCNP, ZBTB11, ZBTB11-AS1, RPL24, ENSG00000244119, IFT57, TMEM39A, ADCY5, ABTB1, SEC61A1, ACAD9, ACAD9-DT, RNU6-789P, SLC25A36, ZBTB38,
RNF7, ENSG00000285558, AC018450.1, TMEM183BP, DHX36, CCNL1, MLF1, MLF1-DT, SCHIP1, SKIL, FAM131A, MAP3K13, SENP2, DNAJB11, TBCCD1, PPP1R2, AC069213.1, MIR922, ATP5ME, MYL5, NELFA, TMEM128, ENSG00000289032, ACOX3, TRMT44,
CPEB2-DT, LAP3, PACRGL, PPARGC1A, RFC1, LIAS, RPL9, AC095057.2, SLC30A9, AC096586.1, OCIAD1, LOC107986281, YTHDC1, CCNI, ENSG00000289496, MRPL1, COQ2, HERC5, SMARCAD1, SMARCAD1-DT, MTTP, TRMT10A, TET2, ZGRF1, LARP7,
CAMK2D, ENSG00000291201, GTF2IP12, ENSG00000291203, LINC01365, EXOSC9, PLK4, JADE1, SCLT1, C4orf33, TBC1D9, ENSG00000273472, NOAZFP, ANAPC10, ABCE1, ENSG00000285713, LINC02507, TMEM144, ETFDH, C4orf46, PALLD, AC080188.1, NEK1, CLCN3, LOC112268472,
UFSP2, CFAP96, ENSG00000250106, ENSG00000272086, GOLPH3, MRPS30, MRPS30-DT, ASS1P9, PPWD1, CENPK, PIK3R1, AC093523.1, BDP1, IQGAP2, IQGAP2-AS1, ZBED3, ZBED3-AS1, PDE8B, ENSG00000250330, HOMER1, CCNH, ENSG00000285190, MIR9-2, ELL2, AC104123.1,
FAM174A, FAM174A-DT, YTHDC2, CSNK1G3, ENSG00000288766, JADE2, ETF1, ENSG00000289155, SPATA24, LARS1, ENSG00000254163, ENSG00000251405, LINC01847, TTC1, DUSP1, LOC105377730, RNF44, GRK6, TUBB2A, ENSG00000217746, ATXN1, ENSG00000229931, ENSG00000289863, H4C2, H3C2,
H4C5, H4C8, ENSG00000289447, H2BC12, MIR3143, H2AC12, ZNF184, AL021918.5, H2BC14, H2AC14, H2BC16P, H2AC16, ZNF165, AL121944.1, ENSG00000224157, HLA-F-AS1, ENSG00000273340, POLR1H, POLR1HASP, ENSG00000278773, HCG20, PRRC2A, ENSG00000289375, SKIC2, NELFE,
WHR1, DXO, HLA-DQA1, BRD2, AL645941.3, TAF11, CMTR1, GTPBP2, HSP90AB1, CDC5L, CD2AP, ENSG00000270761, RPS15AP20, ELOVL5, LMBRD1, TTK, PNRC1, ATG5, ENSG00000272476, ENSG00000287044, CENPW, CCDC28A, CCDC28A-AS1, HECA, HIVEP2,
ENSG00000232618, ZC2HC1B, ENSG00000216621, PLEKHG1, MTRF1L, ADAP1, AC092428.1, RPA3, AGMO, AHR, MACC1-AS1, NUP42, CYCS, ENSG00000290025, CREB5, MTURN, LOC105375216, BBS9, RP9, TRGJ1, LINC01449, OGDH, CHCHD2, ENSG00000272693, LINC03006,
ENSG00000289177, GTF2IRD1P1, ABHD11, CLDN4, ELN-AS1, ENSG00000231170, PDAP1, BUD31, MOSPD3, TRIP6, MIR6875, ENSG00000228393, ENSG00000239569, HBP1, FOXP2, ING3, POT1, ENSG00000224897, GCC1, GARIN1B, ENSG00000286722, UBE2H, ENSG00000244036, RPS15AP23, CREB3L2,
KRABD3, XRCC2, ESYT2, ENSG00000253695, PINX1, XKR6, FAM167A-AS1, NUDT18, CHILL1, SLC25A37, STMN4, PBK, LOC100130612, SARAF, AC044849.1, AC137579.2, ERLIN2, LOC102723701, LETM2, AC067817.1, ANK1, AC013701.2, TGS1, TMEM68, AC068389.2,
PDE7A, ENSG00000272192, ZBTB10, LAPTM4B, AC107909.2, ENSG00000251003, LINC01609, EIF3H, MED30, ENSG00000253543, AC083843.2, ENSG00000289405, PTK2, ZNF250, PUM3, ENSG00000289552, BRD10, MIR4665, LURAP1L-AS1, APTX, NFX1, UBAP1, LOC730098, AL162231.2, ENSG00000261215,
ALDH1B1, MYO5BP3, CARNMT1, UBQLN1, UBQLN1-AS1, ENSG00000275017, CKS2, SECISBP2, MIRLET7A1HG, AOPEP, AL157936.1, TSTD2, NCBP1, TRMO, AL499604.1, ELP1, ABITRAM, MIR7702, ZNF483, FKBP15, SLC31A1, GAPVD1, TTC16, PTRH1, SLC25A25,
GOLGA2, SWI5, LRRC8A, KYAT1, PNPLA4, ENSG00000285679, TBL1X, SYAP1, SAT1-DT, KLHL15, USP9X, UXT, UXT-AS1, ZNF182, SPACA5, TBC1D25, RBM3, AC115618.1, PHF8, MAGT1, GLA, HNRNPH2, ENSG00000223546, ENSG00000288595, STEEP1,
PABIR3, MMGT1, SLC9A6, CXorf66, EOLA2, EOLA2-DT, LOC124905237, HCFC1, TMEM187, FAM3A, VAMP7, AL590822.1, GPR153, THAP3, CAMTA1, CASP9, ENSG00000224321, ENSG00000270620, EPHA2, ENSG00000227959, SDHB, ENSG00000284710, ENSG00000226664, RPS4XP4, AL031428.1,
AL445648.1, CLIC4, STMN1, MIR3917, DHDDS, MED18, RPL12P45, ZMYM1, NCDN, KIAA0319L, NDUFS5, ZFP69B, ZFP69B-DT, FOXO6-AS1, CCDC30, LOC107984948, ERI3, MAGOH-DT, GLIS1, AK2P1, LINC02791, ANKRD13C, ANKRD13C-DT, CTH, LRRC53,
LOC100421468, LOC100421465, ENSG00000228076, AL355990.2, HIPK1, HIPK1-AS1, BCAS2, ENSG00000290121, RNVU1-2A, RNVU1-6, ENSG00000233396, AC239799.2, ENSG00000287978, RNU1-155P, ENSG00000206828, LINC00869, VPS45, ENSG00000285184, ARNT, RFX5, RFX5-AS1, RIIAD1, LCE7A, RPS27, ADAR,
OR10J9P, ENSG00000271890, IGSF8, HSD17B7, ENSG00000229612, FMO4, RABGAP1L, ENSG00000289099, NIBAN1, ENSG00000228238, RPS27AP5, MIR4426, RGS2-AS1, ENSG00000273844, ENSG00000290125, MIR5191, ELF3, ENSG00000234678, TMEM183A, TMCC2, ENSG00000237074, DTL, INTS7, LINC02608, USH2A-AS2,
LINC02869, RPLP0P5, AL929091.1, ENSG00000177770, CDC42BPA, ZNF678, C1orf35, AGT, EXO1, ENSG00000288723, HNRNPU, BX323046.1, ENSG00000252011, OR2T10, AL513303.1, LINC00705, ORMDL1P1, PHYH, CDNF, HSPA14, MSANTD7, SUV39H2, MEIG1, AL158211.3, AL513128.3,
ENKUR, ODAD2, ENSG00000228816, ZNF25, ZNF25-DT, ENSG00000228882, ENSG00000223910, ENSG00000224162, ENSG00000248682, AC068898.1, ANK3, AL592430.2, MIR1296, RPL12P8, SUPV3L1, HK1, ENSG00000213513, AL450306.1, CCSER2, TNPO1P1, ENSG00000233189, HECTD2, BTAF1, ENSG00000237417, FRA10AC1,
ENSG00000237885, BORCS7, ENSG00000270316, AL358790.1, TAF5, LINC01435, GPAM, ABLIM1, TACC2, PSTK, ENSG00000231138, FANK1-AS1, ENSG00000289087, IFITM3, AC136475.5, CDHR5, RRM1, DENND5A, MICAL2, AC103794.1, RN7SL188P, TMEM86A, LINC02742, DCDC1, PAX6,
PRRG4, ALKBH3-AS1, AC087521.3, SLC35C1, RN7SL652P, ENSG00000254879, SNORD28, SNORD27, LOC124900306, COX8A, ENSG00000256100, CDC42EP2, ENSG00000290057, AP000769.2, RELA, RELA-DT, YIF1A, TMEM151A, ACY3, C11orf24, LOC105369363, AP007216.2, DHCR7, DHCR7-DT, RNU6-672P,
ENSG00000256347, P2RY6, AP003717.1, ENSG00000254747, WTAPP1, KBTBD3, AASDHPPT, SLC35F2, SIDT2, HYOU1-AS1, MIR4493, ENSG00000289223, APLP2, SLC2A14, ENSG00000290484, NECAP1, ENSG00000279865, GABARAPL1, KLRD1, TAS2R63P, DUSP16, APOLD1, LINC01559, AC092112.1, SOX5,
ENSG00000252204, ENSG00000242314, ENSG00000286576, AC012038.1, RNU6-1203P, TUBA1A, ENSG00000258104, TMBIM6, TFCP2, AC068987.1, SP1, HOXC10, ENSG00000251151, ENSG00000273049, HOXC4, SCAT2, ENSG00000257350, IL23A, ACKR5, SHMT2, AC137834.2, INHBE, LINC03236, ENSG00000258336, Metazoa_SRP,
ENSG00000256077, GLIPR1L2, ENSG00000257777, METTL25, CCDC59, ENSG00000258358, ENSG00000257912, NEDD1, MIR4303, RPS4XP1, SPIC, WASHC3, ISCU, CORO1C, AC073864.1, LOC105370024, COQ5, P2RX7, ENSG00000280138, UBC, ZNF891, ZNF10, ENSG00000256825, AL136439.1, ENSG00000288767,
SLC25A15, FNDC3A, AL161421.1, ENSG00000273612, CTAGE3P, LINC00364, AC001226.1, ENSG00000236277, SPRY2, DOCK9, TMTC4, ENSG00000289594, ENSG00000236053, PRECSIT, RBM23, ENSG00000237054, NGDN, RPL12P5, DTD2, ENSG00000203546, RALGAPA1, ENSG00000257720, SEC23A, SEC23A-AS1, AL442163.1,
SAV1, ENSG00000289866, LOC101927690, LOC440180, AL391261.4, AC005225.3, RNA5SP388, AL049775.2, AL049775.3, SPATA7, ENSG00000275198, LINC00642, LINC02317, AL049839.3, HHIPL1, ENSG00000258620, MEG3, ENSG00000276919, SNORD113-3, LOC124903422, HSP90AA1, EXOC3L4, SIVA1, ENSG00000289598, ENSG00000199480,
AC013652.2, ENSG00000270702, AC073941.1, AC023906.3, RSL24D1, SNAPC5, MIR4512, SMAD3, ENSG00000273851, SCAMP2, CIMAP1C, ENSG00000259562, FDPSP9, EFL1, ENSG00000237550, UBE2Q2P12, LOC102724135, DET1, ENSG00000173867, LINC01586, AC079075.1, BLM, RCCD1, ENSG00000258384, CHD2,
ENSG00000289464, NR2F2-AS1, TUBAP12, TTC23-AS1, ENSG00000259341, SPATA41, ENSG00000260803, SYNGR3, AC005606.2, ATP6V0C, ENSG00000259784, TNFRSF12A, CLDN6, IL32, ZNF200, ALG1, NAGPA, HAPSTR1, U95743.1, SCNN1B, RBBP6, ENSG00000261045, SH2B1, TUFM, ASPHD1,
PRR14, STX4, KAT8, AC135050.5, AC009088.3, VN1R67P, ENSG00000261457, AC007333.1, ENSG00000245694, RIPOR1, ACD, PARD6A, AC020978.3, RNA5SP429, RPS10P23, ADAT1, WWOX-AS1, ENSG00000280182, RN7SL134P, RNF166, CTU2, ANKRD11, GLOD4, MRM3, PAFAH1B1,
NLRP1, BACC1, PER1, PFAS, RCVRN, ENSG00000264176, AC005277.2, AC015922.2, AC015922.3, UBB, SRP68P1, ENSG00000272815, FAM106C, USP22, ENSG00000265233, LINC01992, VTN, TRAF4, AC138207.4, CCL3, MRPL45, STAT3, ATP6V0A1, RPL27, NBR1,
ENSG00000267002, ENSG00000267340, ARL4D, LOC107985028, ENSG00000289599, AC004477.3, SPOP, SPAG9, MBTD1, ENSG00000243058, CUEDC1, LPO, RAD51C, TEX14, IGBP1C, DHX40, PPM1D, CCDC47, DDX42, AC005544.2, AC134407.1, AC079210.1, KCNJ2, ENSG00000227036, TRIM47,
UBALD2, TIMP2, CBX8, CSNK1D, ENSG00000287737, THOC1, ENSG00000263884, ENSG00000263396, AP001011.1, AP005210.1, AP001120.5, SPIRE1, LDLRAD4, RNMT, MIMS1, RNU6-316P, TAF4B, PGDP1, AC025887.1, ZNF24, ENSG00000267088, AC091151.1, CXXC1, SKA1, RPLP0P11,
PHLPP1, RPL12P39, WDR18, TCF3, CSNK1G2, SGTA, ZNF77, MRPL54, EEF2, CHAF1A, RPL7P50, MAP2K7, AC010336.1, TIMM44, AC010336.8, ENSG00000167774, RPS28, NDUFA7, ZNF426, ZNF426-DT, S1PR2, ENSG00000267500, HACL2, ENSG00000279198, AC092067.1,
LINC00662, ENSG00000267630, AC011524.2, LINC00906, RPL9P32, AC005597.1, AC008738.2, AC020907.4, ZNF529, ZNF529-AS1, PRX, AC006213.4, NECTIN2, APOC1, IGFL1, ENSG00000278999, CABP5, PLA2G4C, SPACA4, SPHK2, RPL18, IZUMO1, AC026803.2, CGB2, RPL13A,
SCAF1, KLK8, AC011473.1, ZNF331, CACNG7, AC010327.5, AC010327.7, UBE2S, NAT14, ZNF581, AC005498.1, ZNF772, ENSG00000268163, ENSG00000268266, LOC105373346, AC113607.1, MIR3681HG, NT5C1B, NT5C1B-RDH14, ENSG00000235911, ENSG00000228999, LINC01884, RAB10, IFT172, ENSG00000270422,
GALM, ENSG00000229692, ENSG00000227028, ENSG00000273106, ENSG00000285542, RHOQ, ATP6V1E2, RPL7P13, RTN4, SPRED2, C1D, PPP3R1, OR7E46P, KRT18P26, MOGS, AC005041.5, ENSG00000225136, ENSG00000235571, ENSG00000235186, FAHD2A, TSLIG2, ENSG00000272994, SULT1C5P, MIR1302-3, ENSG00000287165,
WASH2P, SLC35F5, LINC01941, ENSG00000229758, LINC02572, ENSG00000286957, KIF5C, ENSG00000224467, CHN1, RPS15AP14, AC010680.5, ITPRID2, ENSG00000278406, CFLAR, CASP10, NBEAL1, ENSG00000204196, LOC729532, KLF7, MIR7845, ENSG00000224839, RPL31P14, DNAJB2, DNPEP, ENSG00000290000,
RNU1-31P, ESPNL, AC023787.1, ENSG00000231071, SPTLC3, MACROD2-AS1, PCSK2, AL359511.3, BFSP1, SEC23B, RPL12P12, LOC284788, ZNF337, ENSG00000226465, AL078587.2, DEFB116, PDRG1, TP53INP2, SPAG4, ENSG00000219608, ENSG00000228234, LOC124900463, MYBL2, DNTTIP1, WFDC3,
TP53RK, ENSG00000271784, DDX27, LINC01273, CEBPB-AS1, ADNP, ADNP-AS1, ENSG00000275437, LINC01695, LINC00161, TIAM1, DYRK1A, AF064866.1, ZBTB21, ZNF295-AS1, WDR4, ENSG00000288885, IGKV3OR22-2, ENSG00000232305, BCL2L13, IGLVI-68, AC245060.5, KIAA1671, HPS4, AL049536.1,
ZNRF3-AS1, OSM, TBC1D10A, RFPL3S, ENSG00000236054, APOL3, TXN2, ENSG00000287236, IL2RB, RPL3, SNORD43, SYNGR1, AL035658.1, PACSIN2, PARVG, BRD1, CHKB-DT, ENSG00000253049, LMCD1, ENSG00000227110, SETD5, PRRT3, ATG7, MKRN2OS, PP2D1,
ENSG00000229468, SLC4A7, LINC01980, AC007483.1, SCN10A, RPSA, ENSG00000289169, TRAK1, KIAA1143, KIF15, ENSG00000251967, KIF9, KLHL18, IMPDH2, AC137630.3, BSN, BSN-DT, LINC03143, SEMA3B, MIR6872, DCP1A, CEP15, PTPRG-AS1, ATXN7, SCAANT1,
LOC102723364, OR5H5P, LOC124906343, FILIP1L, SLC49A4, HSPBAP1, UMPS, ENSG00000288713, RNU6-823P, HMGB3P14, AMOTL2, ENSG00000239207, ENSG00000178631, AGTR1, TSC22D2, P2RY12, SLC33A1, ENSG00000284952, LOC105374174, IQCJ-SCHIP1, MTCO1P58, ASS1P7, ENSG00000242068, TRA2B, NMRAL2P,
AC117469.1, FAM193A, BOD1L1, MIR5091, C1QTNF7, C1QTNF7-AS1, PI4K2B, SMIM20, SRD5A3-AS1, ENSG00000288567, UGT2B15, COX18, ANKRD17, UMLILO, INKILN, MIR4452, FAM13A, BBS7, BBS7-DT, SCOC, LINC01095, RNU6-1196P, LOC391713, CBR4, ENSG00000251445,
ACSL1, AC116351.2, AC025187.1, MIR4458, AC092336.1, RNU6-358P, TPT1P5, AC034223.1, ENSG00000249071, LINC02104, SELENOP, ENSG00000188850, LINC02106, AC091860.2, ENSG00000249410, GPBP1, ENSG00000289152, LOC643307, ADAMTS6, ENSG00000249352, RNA5SP186, JMY, ENSG00000249664, RPS9P3, EFNA5,
ENSG00000272523, ENSG00000289260, STARD4-AS1, AC093534.2, LINC02039, LMNB1, LMNB1-DT, GDF9, UQCRQ, PPP2CA, MIR3661, ENSG00000270177, ENSG00000272772, CTB-1I21.1, RNU6-1148P, CDC25C, ENSG00000120709, UBE2D2, APBB3, SLC35A4, MIR6831, AC010251.1, FBXO38, ENSG00000247199, SYNPO,
AC010291.1, ENSG00000229119, LOC105377727, ENSG00000280318, AC139493.2, CANX, HMGB3P22, AL359378.1, ENSG00000285219, HIVEP1, RN7SKP204, JARID2, JARID2-AS1, STMND1, NUP153, ENSG00000272269, LNC-LBCS, H4C6, H2BC15, H2AC15, TMEM183AP1, PRR3, GNL1, ENSG00000235040, ENSG00000216412,
TFEB, BYSL, MED20, ENSG00000288721, C6orf132, ENSG00000231881, CAPN11, SUPT3H, ENSG00000270382, RPL9P18, ENSG00000243828, SLC25A6P6, EEF1A1, HMGN3-AS1, ENSG00000230852, ENSG00000218561, CGA, MDN1, LINC02527, RPSAP45, TBC1D32, NCOA7, HINT3, LINC01013, STX7,
SGK1, ENSG00000230533, ENSG00000218499, ENSG00000270983, AIG1, ENSG00000229017, LTV1, STXBP5-AS1, RAET1M, SNX9-AS1, IGF2R, PACRG, PRKN, ENSG00000270822, ENSG00000290673, FSCN1, FAM220A, SMIM10L3, CPAMD8P1, MACC1-OT1, ITGB8, ASS1P11, TRA2A, SEPTIN7, SEPTIN7-DT,
ENSG00000188185, ENSG00000226220, ENSG00000289403, H2AZ2, PURB, AC004854.2, SNHG15, SEPTIN7P2, ENSG00000291208, LINC00174, LINC03011, ENSG00000223948, ENSG00000289059, ENSG00000230617, RPL7P30, AC005009.1, TMBIM7P, MIR653, CALCR, RN7SKP129, TRAPPC14, ACHE, RN7SKP54, SRPK2, LSMEM1,
ST7-AS2, ASB15, ENSG00000242162, TMEM140, UBN2, NDUFB2, NDUFB2-AS1, BRAF, SSBP1, WEE2-AS1, TRBV24-1, ENSG00000270729, OR2Q1P, RNY1, GHET1, CLN8, CLN8-AS1, KBTBD11-OT1, ARHGEF10, LOC105377797, LOC105379224, BLK, BIN3, PPP2R2A, EXTL3,
LOC105379388, ENSG00000276685, NREPP2, ENSG00000215096, AC009446.1, AC078906.1, RNU7-174P, CHMP4C, SNX16, LINC02235, YWHAZ, LOC100419977, AZIN1, ENSG00000289653, ENSG00000253320, TRPS1, EXT1, AC021733.4, RNF139, RNF139-DT, NSMCE2, WASHC5, ENSG00000225259, RNA5SP278, AC103758.1,
ADCK5, RN7SL395P, PLPP6, ENSG00000237553, PTPRD-AS1, ENSG00000227138, ENSG00000291185, CCDC171, AL450003.1, HAUS6, AL158206.1, ENSG00000275980, RIGI, NDUFB6, PRSS3P4, TMEM8B, HINT2, CCIN, RNF38, ENSG00000288771, KLF9, RNU4-29P, ENSG00000290644, NINJ1, AL133477.2,
AL133477.3, CDC14B, ACTL7A, TXNDC8, RNU6-1013P, PHF19, RBM18, MRRF, SNORA65, GFI1B, RALGDS, LCN15, PHPT1, ENSG00000288873, NSMF, PLCXD1, PPP2R3B, AL732314.6, AKAP17A, LOC124900497, MIR651, TMSB4X, PIGA, CLTRN, ENSG00000285602,
CA5BP1, YY2, EIF2S3, AL592164.1, MIR222, MIR221, USP11, SYN1, RNU6-707P, KCND1, TRAPPC13P1, ZNF711, SATL1, LL0XNC01-250H12.3, ALG13, LOC124905291, ENSG00000227864, H3P46, ENSG00000231513, ENSG00000234748, AFF2, EOLA1, ENSG00000241489, EOLA1-DT, ENSG00000225880,
LINC01128, ENSG00000230021, AL645608.1, LINC01342, TTLL10, TTLL10-AS1, AL162741.1, AURKAIP1, ATAD3B, ATAD3A, SSU72, SSU72-AS1, CDK11B, FO704657.1, CDK11A, ENSG00000227775, PANK4, ENSG00000238164, TNFRSF14, ENSG00000289610, RNF207, ENSG00000226944, ACOT7, PLEKHG5, ENSG00000237436,
RERE, MIR6728, ENO1, ENO1-AS1, ENSG00000290109, SLC2A5, TMEM201, PIK3CD, CTNNBIP1, LZIC, NMNAT1, AL357140.2, UBE4B, PGD, CENPS, CENPS-CORT, AL139424.1, EXOSC10, ENSG00000230337, MTOR, ENSG00000238199, RNU5E-1, AL021155.5, MFN2, AL096840.2,
RNU6-777P, LINC02766, PRDM2, TMEM51, TMEM51-AS1, DNAJC16, AL121992.2, PLEKHM2, CPLANE2, CROCCP3, RNU1-1, AL137802.2, ENSG00000285853, PADI2, RCC2, ENSG00000290096, TMCO4, MUL1, EIF4G3, ZBTB40, AL109936.2, GALE, HMGCL, IFNLR1, STPG1,
NIPAL3, SRRM1, RUNX3, SYF2, AL031432.4, ENSG00000284657, RSRP1, AL031432.3, ENSG00000259984, RHCE, MACO1, AUNIP, AL033528.2, PDIK1L, UBXN11, RN7SL679P, ARID1A, AL512408.1, RN7SL165P, ENSG00000289554, WDTC1, TMEM222, AL445490.1, RPA2, SMPDL3B,
EYA3, ENSG00000228589, DNAJC8, AL353622.2, PHACTR4, RCC1, TRNAU1AP, TAF12, AL360012.1, RNU11, GMEB1, YTHDF2, MECR, AL161638.1, MATN1-AS1, MIR4420, ENSG00000284543, IQCC, ENSG00000224066, EIF3I, TMEM234, LCK, HDAC1, RNF19B, AK2,
AL513327.3, ZSCAN20, SMIM12, PSMB2, CLSPN, AGO3, TRAPPC3, MAP7D1, LSM10, SNIP1, GNL2, AL513220.1, AIRIM, MTF1, INPP5B, UTP11, AL354702.2, RRAGC, RRAGC-DT, MACF1, PPIEL, PABPC4, PPIE, OXCT2, LOC130932201,
MFSD2A, RLF, TMCO2, ENSG00000213172, ENSG00000290111, EXO5, ENSG00000238287, ZNF684, KCNQ4, SCMH1, ENSG00000204060, PPIH, P3H1, C1orf50, ENSG00000283580, ENSG00000288955, SLC2A1, SLC2A1-DT, EBNA1BP2, CFAP57, MIR6733, ST3GAL3, ENSG00000236200, IPO13, ENSG00000288573
